Organism: Homo sapiens
Source: ChEA3 tissue library, ovary
Content: genes co-expressed with the factor in samples of this tissue

Co-expressed genes (300):
RP11-272L13.4, PSMA2P1, RP11-451F14.1, CTC-303L1.1, MTCYBP32, OR52U1P, RP11-424E7.6, ZSWIM5P3, RP3-343K2.4, MFAP1P1, GS1-531I17.2, APOOP3, RP11-136I14.3, PABPC1P9, RP11-108N13.1, RP11-3M1.3, MTCO2P21, LILRP2, SPANXN5, YME1L1P1, ZFY, DUSP21, RP11-248J23.5, MTND5P19, RP11-93M12.1,
RP11-260N14.1, RP11-340M11.1, TRBV5-1, CYCSP24, RP11-453E17.4, AC013268.3, HTR2A, RP13-383K5.4, MARK3P3, RP13-39P12.2, CCDC150P1, RP11-188I24.1, TMED10P2, RP11-9J18.1, PTMAP2, ATXN7L2, NRDE2, GS1-124K5.10, DCAF13P1, PPM1J, FRG1KP, FAM47DP, RP11-308D16.1, RP11-403P17.5, ST13P5,
MRPS35P3, AP000351.3, HEMGN, SEPHS1P7, CCDC17, CTXND1, RP11-570P14.1, RAB28P5, SPINK13, ZIK1P1, RP3-455H14.1, BMPR1AP1, HDX, MSMP, MRPL53P1, AC006335.11, RP11-532L16.1, BNIP3P42, WDR7, RP4-633I8.3, RP11-467L19.11, MTND3P10, HOXB4, RP1-3E10.2, AC073150.6,
OR14K1, MARK2P8, PSMB3P2, APOBEC3G, RP11-686D22.10, AC010900.2, FTH1P11, BTF3P12, AC005682.6, RCOR3, LRRC27, RP11-618P13.1, AC004453.8, RP11-190A12.7, TFEC, RP11-425L10.1, GCNT2P1, CYP17A1, RP3-407E4.3, VDAC1P5, RP11-77H9.1, DDX18P5, SLC24A3, SALL3, NUBPL,
ZNF547, CFAP45, ARL14EPL, MTND4P35, RP11-141P6.1, GGTA1P, FAM124B, SPRED2, PIGCP1, INHCAP, NFAM1, RP11-524C21.1, RNF32, RPL31P52, MIPEPP3, HAUS6P1, CLEC6A, LMO2, HSPA8P3, AQP7P1, RSL24D1P8, ADIG, C9orf153, DRD2, GOLGA8O,
PLAAT5, MGA, AC010150.1, OR14A16, CTD-3030D20.1, GOLGA1, UBASH3A, AL365202.1, SIGLEC7, SUDS3P1, FP325317.1, CTD-2566J3.2, RP11-347C18.1, RP1-145M24.1, AC006987.4, RPL35P2, RP11-114H7.1, AC084219.2, MTND4P32, NEK4, OTUD6A, DDX11L16, PRSS42P, RP11-137N23.1, THAP12P3,
TPST2P1, FDPSP1, KCNJ18, RP11-437B10.1, CADM3, RP11-366M4.11, ZNF106, PRRT1, CYB561A3, RP11-1016B18.1, CPEB3, CEP350, RP11-290L7.5, CH17-140K24.5, RAC1P3, TARM1, CALHM5, RAC1P4, ELMO1, RPS4XP22, ESAM, RP3-510O8.3, BGN, RP11-14I2.2, RP11-562A8.1,
RP4-593M8.1, ATG14, CAPNS2, RAP2C, HS6ST2, ADORA2BP1, RP11-1094M14.7, USP50, RP11-395C17.1, OTOR, RP11-284B18.3, AC003989.4, NFYA, AC093162.5, AKR1B1P1, RP13-512J5.1, RP11-448K10.1, NCAM1, GRM8, ETFBKMT, EIF4E1B, ZNF41, EIF2AK3, TTLL13, P2RY12,
USP9X, TMSB4XP4, PLCL2, CTD-2140B24.4, RP11-146E13.5, SEPHS1P6, SFT2D2, RAD9B, AKAP7, DR1, RAC1P2, KDM4D, CTD-2623N2.3, EIF1AY, CFAP299, GPR85, C1orf174, PRH2, ESRRG, RBMS3, INTU, ZNF101, CREM, ASH1L, RERE,
RP11-177A2.5, HTN3, AKAP4, ASIC2, FGF22, ARHGAP32, RP11-697N18.3, BCAP31P1, ZNF441, SPATA31E3P, BAK1P1, ZNF233, CCDC149, ZBED6, C10orf90, PLXDC2, PHF3, TSPYL2, USP34, PFKFB2, HOOK3, ZNF532, SPAG6, RP11-10A2.1, CATSPERG,
ANGPT4, ZNF320, IGF2R, PCDHGC5, MTCO2P27, POMK, TRBV7-2, GNG2, RP4-738P11.4, MAP3K1, ZNF66, ARFGEF3, AC073055.2, RPL7P59, BAZ2B, ZNF641, ZNF234, LHX4, AC016734.2, AFF1, MAP10, SLC2A11, TSPYL3, CDC40, PROM2,
RP11-446E9.1, P3H4, BMPR2, RNF20, SEPTIN7P8, ZFP37, WIPI1, ZNF678, AC156455.2, DICER1, RBPMSLP, RGP1, CXCL12, DPCD, ZBTB37, RPS3P6, FNBP1L, RP4-569D19.5, REEP2, PCDHGA12, RP11-263K4.1, NME7, KRT8P4, RP11-111M22.2, ATE1OSP

Transcription factor: ZNF81 (zinc finger protein 81)
